Organism: Arabidopsis thaliana
Source: Gene Ontology annotations
Aspect: molecular function
Evidence codes: IBA biological aspect of ancestor; IDA direct assay; IEA electronic annotation

Genes annotated directly (4):
- NADP-ME1 (NADP-malic enzyme 1): enables, IDA PMID:16113210; IEA; IBA
- NADP-ME2 (NADP-malic enzyme 2): enables, IDA PMID:16113210; IEA; IBA
- NADP-ME3 (NADP-malic enzyme 3): enables, IDA PMID:16113210; IEA; IBA
- NADP-ME4 (NADP-malic enzyme 4): enables, IDA PMID:16113210; IEA; IBA

GO term: malate dehydrogenase (decarboxylating) (NADP+) activity
Catalysis of the reaction: (S)-malate + NADP+ = pyruvate + CO2 + NADPH.
Identifier: GO:0004473
Parent terms: is a malic enzyme activity; is a oxidoreductase activity, acting on the CH-OH group of donors, NAD or NADP as acceptor
